PRKG1 (protein kinase cGMP-dependent 1)
Homo sapiens, KEA3, PhosD.All library

Content: substrates predicted by PhosD

Predicted substrates (259):
ABI1, ABL1, ACTN4, AKAP13, AKT1, AMFR, ANKRD26, ANKRD28, ANKRD44, AP2A1, APBB1, APBB1IP, APC, AR, ARAF, ARHGAP10, ARHGAP21, ARHGAP26, ARHGAP32, ARHGEF1, ARHGEF11, ARHGEF12, ARHGEF18, ARHGEF19, ARHGEF2,
ARHGEF25, ARHGEF28, ARHGEF3, ARHGEF4, ARHGEF5, ATM, ATR, AURKA, AURKC, BAIAP2, BANK1, BARD1, BCR, BIRC2, BMPR2, BRAF, BRAP, BRAT1, BRCA1, BTK, CABP1, CAMK2B, CDC42, CDK1, CDK16,
CDK2, CDK4, CDK5, CDK7, CDK9, CDKN2A, CDKN2D, CHEK1, CHEK2, CIT, CNKSR1, CRIP2, CRK, CSNK2A1, CTNNB1, CXXC1, DAAM1, DBF4, DEF6, DIAPH1, DIAPH3, DNMBP, DRG1, EFTUD2, EIF5B,
EPB41L1, ESR1, EZR, FHL2, FHL3, FHOD1, FYB1, FYN, GAS7, GATA3, GATA4, GATA6, GNA11, GNA12, GNA13, GNAI1, GNAI2, GNAI3, GNAQ, GRB2, HECW2, HLTF, HNRNPK, HRAS, HUWE1,
IRAK1, ITCH, ITPR1, ITPR3, JAK1, JAK2, JUP, KCNA2, KPNA1, KPNA2, KPNA6, KRIT1, LMO4, LONRF1, LPP, LRRK2, MAP2K1, MAP2K5, MAP3K1, MAP3K2, MAP3K3, MAP3K5, MAPK1, MAPK3, MAPK7,
MAPK8, MARK2, MATK, MCF2, MDC1, MNAT1, MPRIP, MSN, MTOR, MYL12A, MYLK2, NBN, NCK1, NET1, NFKB1, NFKB2, NGEF, NINL, NPR1, NR0B1, NR1I2, NR4A1, OPHN1, PCBP2, PGR,
PHF12, PIAS4, PIK3R1, PKN1, PKN2, PLCB1, PLCB2, PLCB3, PLCG1, PLD1, PLEKHG2, PLK1, PML, PPARG, PPP1R12A, PPP1R12B, PPP2R1A, PPP2R5C, PRKACA, PRKCA, PRKCB, PRKCD, PRKCE, PRKCZ, PRKG1,
PRKG2, PSMD10, PSMD2, PTPN13, RAC1, RAD18, RAF1, RANBP2, RAP1GDS1, RAPH1, RBM4, RBX1, RDX, REV1, RFC1, RGS12, RHOA, RHOH, RICTOR, RIPOR2, RNF24, RNF5, ROCK1, ROCK2, RPGRIP1,
RPS6KA1, RPS6KA2, RTKN, RTKN2, RXRA, RYR1, SF1, SGK1, SH2B1, SHANK1, SMURF1, SMURF2, SPRED2, SPTA1, SRC, SRGAP1, STAT1, STAT3, STAT5A, SYK, TEC, TES, TGFBR1, TJP2, TOPBP1,
TP53BP1, TPTE2, TRIM23, TRIM24, TRIM46, TRIM74, TRIM9, TRIO, TRPC1, TRPC3, TRPC4, TRPC5, TRPC6, TRPC7, TRPM2, TRPM7, TRRAP, TTN, VASP, VAV1, VAV2, VAV3, VDR, WAS, WASL,
WNK1, WWP2, XIAP, XPO6, XRCC1, ZCCHC8, ZDHHC17, ZMYND8, ZYX
